# negative regulation of pheromone response MAPK cascade

Organism: Candida tropicalis MYA-3404
Source: Gene Ontology annotations
Aspect: biological process
Evidence codes: IEA electronic annotation

Any process that stops, prevents or reduces the frequency, rate or extent of a pheromone response MAPK cascade.

Genes annotated directly (1):
- CPP1 (tyrosine/serine/threonine protein phosphatase): acts upstream of or within, IEA

Identifier: GO:0180040
Parent terms: is a negative regulation of MAPK cascade; is a regulation of pheromone response MAPK cascade
Regulates: negatively regulates pheromone response MAPK cascade
